Organism: Homo sapiens
Source: miEAA, miRPathDB WikiPathways mature

microRNAs (60):
- hsa-miR-874-3p
- hsa-miR-6762-3p
- hsa-miR-371b-3p
- hsa-miR-1251-5p
- hsa-miR-105-5p
- hsa-miR-4643
- hsa-miR-550a-3p
- hsa-miR-4789-5p
- hsa-miR-223-3p
- hsa-miR-3157-3p
- hsa-miR-451a
- hsa-miR-26a-1-3p
- hsa-miR-145-5p
- hsa-miR-30c-5p
- hsa-miR-15b-5p
- hsa-miR-133b
- hsa-miR-15a-5p
- hsa-miR-455-5p
- hsa-miR-497-5p
- hsa-miR-4473
- hsa-miR-196b-3p
- hsa-miR-4720-3p
- hsa-miR-203a-3p
- hsa-miR-125b-5p
- hsa-miR-143-3p
- hsa-miR-424-5p
- hsa-miR-23b-3p
- hsa-miR-155-5p
- hsa-miR-365a-3p
- hsa-miR-34a-5p
- hsa-miR-184
- hsa-miR-30d-5p
- hsa-miR-409-3p
- hsa-miR-125a-5p
- hsa-miR-224-5p
- hsa-miR-3619-3p
- hsa-miR-6755-5p
- hsa-miR-494-3p
- hsa-miR-107
- hsa-miR-200a-3p
- hsa-miR-30a-5p
- hsa-miR-181a-5p
- hsa-miR-195-5p
- hsa-miR-4804-3p
- hsa-miR-6772-3p
- hsa-miR-22-3p
- hsa-miR-487a-3p
- hsa-miR-146a-5p
- hsa-miR-374b-5p
- hsa-miR-27a-3p
- hsa-miR-654-3p
- hsa-miR-101-3p
- hsa-miR-542-3p
- hsa-miR-4689
- hsa-miR-378a-3p
- hsa-miR-9-3p
- hsa-miR-4261
- hsa-miR-4691-3p
- hsa-miR-126-3p
- hsa-miR-23a-3p

microRNA set: IL-6 signaling pathway
